MP_OVERRIDING_AORTIC_VALVE
Mus musculus, MSigDB 2026.2.Mm, Mammalian Phenotype Ontology

congenitally abnormal position of the aorta where the valve origin straddles the ventral septum and so receives ejected blood from the right ventricle as well as the left, frequently in conjunction with a ventricular septal defect

Exact source: MP:0000273

Members (55):
Atg16l1, Phc1, Tll1, Actn4, Anks6, Ephb4, Kat6a, Ackr3, Ece1, Pigv, Pdgfrb, Kctd15, Atp11a, Smad6, Daw1, Fgf15, Zfp366, Wdfy3, Adam19, Dctn5, Fbln1, Gbx2, Hey2, Tbc1d32, Ccdc39,
Ap2b1, Vegfa, 4933434E20Rik, Dnm2, Myh10, Cir1, Cited2, Smarca4, Nprl3, Hoxa1, Snx17, Ets1, Crkl, Edn1, Pcnt, Sufu, Hectd1, Dnaaf4, Adamts6, Hic2, Fgfr2, Kif7, Mecom, Zfpm2, Qrich1,
Ift25, Trip11, Ednra, Tab1, Ntf3
